Organism: Homo sapiens
Source: miEAA, miRWalk GO mature

microRNAs (34):
hsa-let-7a-5p hsa-miR-101-3p hsa-miR-124-3p hsa-miR-126-3p hsa-miR-1303 hsa-miR-141-3p hsa-miR-145-5p hsa-miR-148a-3p hsa-miR-152-3p hsa-miR-186-5p hsa-miR-192-5p hsa-miR-193b-3p hsa-miR-196a-5p hsa-miR-200a-3p hsa-miR-200b-3p hsa-miR-200c-3p hsa-miR-204-5p hsa-miR-21-5p hsa-miR-215-5p hsa-miR-217-5p hsa-miR-221-3p hsa-miR-223-3p hsa-miR-26b-5p hsa-miR-29a-3p hsa-miR-29b-3p
hsa-miR-29c-3p hsa-miR-30b-5p hsa-miR-335-5p hsa-miR-376a-3p hsa-miR-429 hsa-miR-548b-3p hsa-miR-7-5p hsa-miR-93-5p hsa-miR-96-5p

microRNA set: GO0005068 transmembrane receptor protein tyrosine kinase adaptor activity
